Organism: Homo sapiens
Source: miEAA, miRWalk GO mature

microRNAs (148):
hsa-let-7a-5p, hsa-let-7b-5p, hsa-let-7c-5p, hsa-let-7e-5p, hsa-miR-1-3p, hsa-miR-100-5p, hsa-miR-101-3p, hsa-miR-103a-3p, hsa-miR-106b-5p, hsa-miR-107, hsa-miR-10a-5p, hsa-miR-10b-5p, hsa-miR-1180-3p, hsa-miR-122-5p, hsa-miR-1225-3p, hsa-miR-1226-3p, hsa-miR-1227-3p, hsa-miR-1229-3p, hsa-miR-124-3p, hsa-miR-1250-5p, hsa-miR-125a-3p, hsa-miR-125a-5p, hsa-miR-125b-5p, hsa-miR-1260b, hsa-miR-1262,
hsa-miR-1268a, hsa-miR-128-3p, hsa-miR-1296-5p, hsa-miR-1301-3p, hsa-miR-1303, hsa-miR-1304-5p, hsa-miR-130a-3p, hsa-miR-130b-3p, hsa-miR-130b-5p, hsa-miR-132-3p, hsa-miR-142-3p, hsa-miR-145-5p, hsa-miR-148a-3p, hsa-miR-148b-3p, hsa-miR-149-5p, hsa-miR-151a-5p, hsa-miR-155-5p, hsa-miR-15a-5p, hsa-miR-15b-5p, hsa-miR-16-5p, hsa-miR-17-5p, hsa-miR-181a-5p, hsa-miR-181b-5p, hsa-miR-181d-5p, hsa-miR-182-5p,
hsa-miR-183-5p, hsa-miR-185-5p, hsa-miR-186-5p, hsa-miR-18a-3p, hsa-miR-18a-5p, hsa-miR-1909-3p, hsa-miR-191-5p, hsa-miR-192-5p, hsa-miR-193b-3p, hsa-miR-194-5p, hsa-miR-196a-5p, hsa-miR-197-3p, hsa-miR-19b-3p, hsa-miR-200a-3p, hsa-miR-204-5p, hsa-miR-20a-5p, hsa-miR-21-5p, hsa-miR-210-3p, hsa-miR-2110, hsa-miR-214-3p, hsa-miR-215-5p, hsa-miR-22-3p, hsa-miR-22-5p, hsa-miR-221-3p, hsa-miR-222-3p,
hsa-miR-223-3p, hsa-miR-23a-3p, hsa-miR-23b-3p, hsa-miR-25-3p, hsa-miR-26a-5p, hsa-miR-26b-5p, hsa-miR-27b-3p, hsa-miR-296-3p, hsa-miR-29a-3p, hsa-miR-29b-3p, hsa-miR-301a-3p, hsa-miR-30a-3p, hsa-miR-30a-5p, hsa-miR-30b-5p, hsa-miR-30c-5p, hsa-miR-30d-5p, hsa-miR-30e-3p, hsa-miR-30e-5p, hsa-miR-31-3p, hsa-miR-31-5p, hsa-miR-320a-3p, hsa-miR-324-3p, hsa-miR-324-5p, hsa-miR-326, hsa-miR-328-3p,
hsa-miR-331-3p, hsa-miR-335-5p, hsa-miR-339-5p, hsa-miR-33a-5p, hsa-miR-340-3p, hsa-miR-340-5p, hsa-miR-342-3p, hsa-miR-345-5p, hsa-miR-34a-5p, hsa-miR-361-5p, hsa-miR-3619-5p, hsa-miR-365a-3p, hsa-miR-375-3p, hsa-miR-378a-3p, hsa-miR-378a-5p, hsa-miR-3943, hsa-miR-421, hsa-miR-423-3p, hsa-miR-423-5p, hsa-miR-425-5p, hsa-miR-4326, hsa-miR-455-3p, hsa-miR-484, hsa-miR-500a-3p, hsa-miR-501-5p,
hsa-miR-503-5p, hsa-miR-615-3p, hsa-miR-652-3p, hsa-miR-7-5p, hsa-miR-744-5p, hsa-miR-760, hsa-miR-769-3p, hsa-miR-769-5p, hsa-miR-874-3p, hsa-miR-877-3p, hsa-miR-877-5p, hsa-miR-9-3p, hsa-miR-9-5p, hsa-miR-92a-3p, hsa-miR-92b-3p, hsa-miR-93-3p, hsa-miR-93-5p, hsa-miR-935, hsa-miR-942-5p, hsa-miR-96-5p, hsa-miR-98-5p, hsa-miR-99a-3p, hsa-miR-99a-5p

microRNA set: GO0042470 melanosome
